GO term: formation of translation preinitiation complex
Species: Arabidopsis thaliana
Database: Gene Ontology annotations
Description: The joining of the small ribosomal subunit, ternary complex, and mRNA.
Identifier: GO:0001731
Synonyms: formation of translation pre-initiation complex; translation preinitiation complex assembly
Parent terms: is a protein-RNA complex assembly; part of cytoplasmic translational initiation
Aspect: biological process
Evidence codes: IBA biological aspect of ancestor; IEA electronic annotation

Genes annotated directly (1):
- AT1G71350 (eukaryotic translation initiation factor SUI1 family protein): involved in, IEA

Genes annotated directly: involved in, IBA (6):
EIF2 BETA, AT2G18720, AT5G01940, AT4G18330, EIF2 GAMMA, AT3G07920
